MEDULLOBLASTOMA
Homo sapiens, Enrichr library ClinVar 2025

Set type: genes associated with a disease
Resource: https://www.ncbi.nlm.nih.gov/clinvar/

Genes (10):
- BRCA2 (BRCA2 DNA repair associated)
- GPR161 (G protein-coupled receptor 161)
- KDELR2 (KDEL endoplasmic reticulum protein retention receptor 2)
- PRKAR1A (protein kinase cAMP-dependent type I regulatory subunit alpha)
- PTCH1 (patched 1)
- PTCH2 (patched 2)
- RET (ret proto-oncogene)
- SMARCA4 (SWI/SNF related BAF chromatin remodeling complex subunit ATPase 4)
- SUFU (SUFU negative regulator of hedgehog signaling)
- WRN (WRN RecQ like helicase)
